# L-serine transport

Organism: Escherichia coli K-12
Source: Gene Ontology annotations
Aspect: biological process
Evidence codes: EXP inferred from experiment; IDA direct assay; IMP mutant phenotype

The directed movement of L-serine, the L-enantiomer of 2-amino-3-hydroxypropanoic acid, into, out of or within a cell, or between cells, by means of some agent such as a transporter or pore.

Genes annotated directly (4):
- sdaC (L-serine:H(+) symporter): acts upstream of or within, IMP PMID:8026499
- sstT (serine/threonine:Na(+) symporter): involved in, IDA PMID:9852024
- tdcC (threonine/serine:H(+) symporter TdcC): acts upstream of or within, EXP PMID:2115866; IMP PMID:2115866
- thrP (threonine/serine:H(+) symporter ThrP): involved in, IDA PMID:37025642

Identifier: GO:0015825
Parent terms: is a L-amino acid transport; is a serine transport
